Organism: Homo sapiens
Source: Probes & Drugs

Targets (4):
- FLT3 (fms related receptor tyrosine kinase 3): biochemical pActivity 5.48
- KIT (KIT proto-oncogene, receptor tyrosine kinase): biochemical pActivity 6.41
- PDGFRA (platelet derived growth factor receptor alpha): biochemical pActivity 6.05
- PDGFRB (platelet derived growth factor receptor beta): biochemical pActivity 6.39; cellular pActivity 6.16

Compound: KN1022
